Organism: Homo sapiens
Source: DoRothEA
Confidence scale: A (highest, curated) to E (lowest, predicted from motifs or co-expression)

Confidence A, negative mode of regulation (3):
- TGFB1 (transforming growth factor beta 1)
- CYP17A1 (cytochrome P450 family 17 subfamily A member 1)
- TERT (telomerase reverse transcriptase)

Confidence A, positive mode of regulation (30):
AHR, ANKRD1, APOC3, BAMBI, BGLAP, CCND2, CDKN1A, COL1A1, COL3A1, COL6A1, COL6A3, COL7A1, EDN1, EPO, FOXP3, FSTL3, GLI2, ITGA11, JUN, MET, MMP9, MYC, POR, PTHLH, SERPINE1,
SMAD7, TIMP1, TNC, VEGFA, ZFP36

Transcription factor: SMAD3 (SMAD family member 3)
